Organism: Homo sapiens
Source: ChEA3 tissue library, prostate
Content: genes co-expressed with the factor in samples of this tissue

Co-expressed genes (300):
RLIM, NEK4, RANBP2, SETD7, BDP1, ZNF148, KIAA0232, PIK3C2A, ATP11B, TJP1, RAPGEF6, REST, SLAIN2, ATP7A, USP9X, ZNF654, TRPM7, LIN7C, JAK2, MTMR9, TRAPPC11, KIDINS220, LARP1B, FRYL, CCDC186,
HELZ, DIP2B, AFF4, RMND5A, TTC21B, LATS1, PANK3, SNX25, JMY, GOLGB1, USP47, CRYBG3, EPM2AIP1, ANKEF1, ZFYVE16, BMPR2, TOP2B, RABEP1, CHM, FNIP1, TRIP11, APC, WNK3, USO1, SYAP1,
G3BP2, SBNO1, UBE3A, ZNF81, BIRC6, MED23, BLTP3B, USF3, ZNF41, SEC24B, USP46, CRNKL1, ZNF782, ARB2A, NUFIP2, TMEM33, MSH3, ATOSA, ZNF652, ZSCAN23, APPL1, ATRX, HEATR5B, CPEB4, RYBP,
ZFP28, SECISBP2L, AQR, SLC30A9, DENND4C, SHROOM3, MAP3K2, SP3, STXBP5, ANKRD17, UGGT1, XRN1, METTL14, BBX, BRWD1, TMF1, RAPGEF2, SLC9A7, STEAP2, SPICE1, UBR5, PSMD6, USP7, ACSL3, ZBTB1,
MOB1B, DCAF16, VPS13A, MTX3, ARMCX5, POLK, TBL1XR1, SRFBP1, SCARB2, TBC1D9, TASP1, PYGO1, DNAJB14, MGA, SETX, LRRFIP2, PBRM1, MAOA, SPG11, ZNF197, PRR14L, ASCC3, YTHDC2, CHIC1, STRN,
SPAST, KLHL15, CLCN3, XIAP, NSD1, ZBTB44, APPBP2, RBM12, RALGAPB, MFSD6, SMCHD1, SEC24A, ZBTB24, UBE4A, WDFY3, TMEM184C, CAPN7, C9orf72, STAM2, ERCC6L2, SMARCAD1, USP37, UBR3, SLX4IP, TTC19,
LNPEP, FAR1, RBAK, ZNF449, DCAF17, ZNF189, CNOT4, ZNF708, MIA3, KDM7A, SCAF8, RBM41, SLC10A7, MBOAT2, MAP2K4, SENP7, HUWE1, AKAP11, ZNF253, PREPL, EHF, VPS13C, ZNF717, CDC37L1, MYCBP2,
RC3H1, DDX6, CSNK1G3, TTC3P1, PIAS1, IFT88, DNAJC3, ZNF682, PGGT1B, IGIP, FAM169A, EPC2, PTPN4, APH1B, SNX13, UBN2, WDR44, SYNJ1, ARL1, LCOR, ITPRID2, CREB1, CLOCK, PCMTD1, ZNF800,
USP45, TCAIM, DOP1A, PJA2, KMT2C, ZNF610, ZNG1A, MPHOSPH9, ZNF181, GFPT1, UFL1, UBXN2B, NCOA1, ZNF254, RESF1, DMXL2, FAM199X, GOLGA4, FNBP1L, PDS5A, NSUN3, PPIL4, ASXL2, CDC42SE2, ETFDH,
MIER3, MED13, TMEM87B, AL354822.1, UBR1, NBEAL1, THRB, LIMCH1, WDFY1, FGD4, SLC4A7, ZDHHC23, BRAF, PPFIA2, SESN3, ZDHHC21, TTC29, KIAA1143, PLA2G12A, TBC1D5, ARL5A, CEP70, MMAA, RP11-1275J23.3, FMR1,
CEP350, GTF2H2C, DYRK1A, ZNF28, RPS6KA3, SAR1B, LCORL, SMC5, PHF3, NFXL1, MAP7, ZNF528, SLC35F5, USP34, ARRDC3, KDM6A, ARFGEF1, AGGF1, ZC3HAV1, ARID2, DDX3X, ZNF510, LARP4B, KIF5B, ZNF134,
SLC49A4, EXPH5, RP11-32B5.1, FBXO38, ATG2B, ZMYND11, TCAF1, STX17, ZNF260, THUMPD1, CDC42BPA, PPP3CA, DPP8, WAC, GSPT1, ZNF780B, AKAP5, FRS2, ZNF217, PPP1CB, XYLB, TNKS, KIF1B, VPS37A, HACD3

Transcription factor: ZNF518B (zinc finger protein 518B)
